Albinism
Homo sapiens, Enrichr library Rare Diseases GeneRIF ARCHS4 Predictions

Set type: genes associated with a disease
Resource: https://www.ncbi.nlm.nih.gov/gene/about-generif

Genes (200):
ABCA9, ABCB5, AC008072.1, AC156455.2, ACKR2, ACOT11, ADAM32, ADAMTSL3, AKR1B15, AL023806.1, ALG11, ALPK1, AP002962.1, AP006285.1, AP006285.2, AP4S1, AP5S1, APOL4, ASAH1, ASB3, ASPA, ASTN2, ATP10B, ATP9B, BEST1,
C12orf76, C2orf81, C2orf92, C4BPB, C5AR2, CA5A, CATSPERG, CCDC122, CCDC125, CCDC144A, CCDC169, CCDC30, CCDC38, CDKL5, CFAP54, CFAP69, CFAP97D1, CLN5, CRX, CTD-2554C21.2, CYB5R4, CYB5R5, CYP3A5, CYSLTR1, DCDC1,
DCT, DSTYK, DYNAP, EFCAB12, EFCAB3, EFCAB6, EPB41L4A, EPPIN, ERVW-1, EYS, FAM228B, FAM241A, FAM47E, FBXO15, FBXO48, FMN1, FOXL2NB, FRK, FSIP2, GALR1, GLIPR1L2, GNAT1, GPR143, GSG1, GSTO2,
GTF2IP7, HCAR1, HELB, HLA-L, HNRNPA1P54, HSD17B2, HTN1, IGFL4, IMPG1, INO80C, INTU, KCNE4, KCNJ5, KCNMB1, KCNV1, KIAA1328, KIAA2012, KYNU, LDHAL6CP, LHFPL5, LINC02898, MBD5, MCF2L2, MEIOC, MIPOL1,
MITF, MLANA, MORN3, MPV17L, MTRFR, NOPCHAP1, NPFFR1, NT5DC3, NXNL2, OCA2, ODF2L, OLA1P3, OPRD1, OR7D2, P2RX4, P2RX7, PCDHA4, PDE6A, PHACTR1, PKD1L2, PLA2G4C, PMEL, POTEC, POU5F2, PRDM7,
RCVRN, RDH16, RGR, RHO, RILPL1, RLBP1, RP1-76C18.1, RP11-10O17.1, RP11-124L9.2, RP11-153M7.3, RP11-307A17.2, RP11-44F14.1, RP11-453N18.1, RP11-455G16.1, RP11-536C10.3, RP11-568K15.1, RP11-646I6.3, RP5-1000K24.2, RPAP2, RPS6KA5, SAG, SFXN2, SGK3, SHC4, SHISA9,
SLC14A2, SLC22A25, SLC24A5, SLC27A1, SLC27A5, SLC35E3, SLC45A2, SLFN12L, SMAD2, SPATA6L, SPTLC3, SRD5A1, ST6GALNAC2, SULT1B1, SZT2, TBC1D7, TCAF2, TCF23, TCTN1, TEX35, TEX9, TIGD1, TMEM192, TMEM212, TOGARAM2,
TOR1AIP2, TPCN2, TPH2, TRIM73, TRPM1, TSLIG3C, TSPAN10, TYR, TYRP1, UEVLD, VPS53, WDPCP, WFDC1, WHAMMP3, WTIP, YWHAQP5, ZBTB8B, ZC3H11D, ZNF233, ZNF280D, ZNF37A, ZNF382, ZNF471, ZNF670-ZNF695, ZSCAN30
